Gene set: protein-lipid complex
Species: Homo sapiens
Database: Harmonizome dataset COMPARTMENTS Curated Protein Localization Evidence Scores
Description: A macromolecular complex containing separate protein and lipid molecules. Separate in this context means not covalently bound to each other. (Gene Ontology, GO_0032994)
Set type: cellular component
Association: protein-cellular component associations by integrating evidence from manual literature curation
Measurement: association by literature curation

Genes (39):
- PEX3 (peroxisomal biogenesis factor 3)
- APOA5 (apolipoprotein A5)
- PLA2G7 (phospholipase A2 group VII)
- CETP (cholesteryl ester transfer protein)
- LPA (lipoprotein(a))
- APOA1 (apolipoprotein A1)
- APOA4 (apolipoprotein A4)
- APOA2 (apolipoprotein A2)
- PON1 (paraoxonase 1)
- PCYOX1 (prenylcysteine oxidase 1)
- CLU (clusterin)
- SELENOS (selenoprotein S)
- LCAT (lecithin-cholesterol acyltransferase)
- HPR (haptoglobin-related protein)
- APOL1 (apolipoprotein L1)
- APOC1 (apolipoprotein C1)
- APOC3 (apolipoprotein C3)
- APOH (apolipoprotein H)
- APOM (apolipoprotein M)
- APOC2 (apolipoprotein C2)
- APOB (apolipoprotein B)
- APOE (apolipoprotein E)
- APOC4 (apolipoprotein C4)
- LIPC (lipase C, hepatic type)
- MSR1 (macrophage scavenger receptor 1)
- SORL1 (sortilin related receptor 1)
- SAA4 (serum amyloid A4, constitutive)
- SAA2 (serum amyloid A2)
- LSR (lipolysis stimulated lipoprotein receptor)
- LDLR (low density lipoprotein receptor)
- HDLBP (high density lipoprotein binding protein)
- LPL (lipoprotein lipase)
- APOO (apolipoprotein O)
- VLDLR (very low density lipoprotein receptor)
- APOBR (apolipoprotein B receptor)
- APOF (apolipoprotein F)
- GPIHBP1 (glycosylphosphatidylinositol anchored high density lipoprotein binding protein 1)
- BIN1 (bridging integrator 1)
- SAA1 (serum amyloid A1)
